internal yolk syncytial layer
Danio rerio, Alliance of Genome Resources curated wild-type expression

The portion of the YSL that lies deep to the blastoderm during epiboly.

Identifier: ZFA:0000712
Synonyms: I-YSL
Parent terms: is a anatomical entity; is a portion of tissue; part of yolk syncytial layer
Aspect: zebrafish anatomy

Genes expressed here (9):
- otop1 (otopetrin 1): (Gastrula:Shield, RNA in situ) PMID:20423468
- cd248b (CD248 molecule, endosialin b): (Gastrula:Shield, RNA in situ) PMID:31451113
- slc40a1 (solute carrier family 40 member 1): (Gastrula:75%-epiboly, RNA in situ) PMID:20423468
- mxtx2 (mix-type homeobox gene 2): (Gastrula:Shield, RNA in situ) PMID:18154948
- camsap2a (calmodulin regulated spectrin associated protein family member 2a): (Gastrula:Shield, RNA in situ) PMID:20423468; (Gastrula:Shield, RNA in situ) PMID:29229769; 1 more
- bcl2l10 (BCL2 like 10): (Blastula:30%-epiboly, RNA in situ) PMID:16282981
- trim46a (tripartite motif containing 46a): (Blastula:Sphere, RNA in situ) PMID:33717417
- gpr137 (G protein-coupled receptor 137): (Gastrula:Shield, RNA in situ) PMID:20423468; (Gastrula:75%-epiboly, RNA in situ) PMID:20423468
- gata6 (GATA binding protein 6): (Gastrula:75%-epiboly, RNA in situ) PMID:20423468
